Gene set: Macacine alphaherpesvirus 1 envelope glycoprotein E (gene: US8)
Species: Homo sapiens
Database: Enrichr library Virus-Host PPI P-HIPSTer 2020
Set type: human proteins that interact, or are predicted to interact, with a virus or viral protein
Resource: http://phipster.org/

Genes (33):
A8MT79 AP2A1 ARHGEF4 ATM B2M BAG3 CD8A CDK2 CSNK2A1 EGFR FN1 GRB2 GSK3B HLA-DMA HLA-DRB1 ITGA4 KIR3DS1 LILRB1 LILRB2 NPM1 SFN SRC STAT1 STAT3 TAPBP
TTN VCAM1 YWHAB YWHAE YWHAG YWHAH YWHAQ YWHAZ
